GO0006744 ubiquinone biosynthetic process
Homo sapiens, miEAA, miRWalk GO mature

microRNAs (14):
hsa-miR-1-3p, hsa-miR-106b-5p, hsa-miR-124-3p, hsa-miR-148b-3p, hsa-miR-16-5p, hsa-miR-1908-5p, hsa-miR-192-5p, hsa-miR-215-5p, hsa-miR-26b-5p, hsa-miR-320a-3p, hsa-miR-423-5p, hsa-miR-93-5p, hsa-miR-98-5p, hsa-miR-99a-5p
